Organism: Homo sapiens
Source: Harmonizome dataset InterPro Predicted Protein Domain Annotations
Set type: protein domain
Association: protein-protein domain associations by sequence similarity to domain signatures
Measurement: association by computational motif search

Genes (39):
LDLRAP1 MAPK8IP1 EPS8 MAPK8IP2 APPL1 FAM43B ITGB1BP1 APPL2 CCM2 SHC2 ANKS1A RGS12 APBB3 SHC1 SHC3 FAM43A TNS2 TNS1 APBB2 RABGAP1 PID1 RABGAP1L NOS1AP SH2D5 APBB1
TBC1D1 APBA3 APBA2 TBC1D4 GULP1 SHC4 ANKS1B APBA1 NUMBL TNS3 DAB1 EPS8L2 NUMB DAB2

Gene list: PTB/PI domain
Link: https://www.ebi.ac.uk/interpro/entry/IPR006020
